# regulation of AMPA receptor activity

Organism: Homo sapiens
Source: Harmonizome dataset GO Biological Process Annotations 2025
Set type: biological process
Association: gene-biological process associations from curated gene annotations
Measurement: association by literature curation

Genes (15):
- CACNG2 (calcium voltage-gated channel auxiliary subunit gamma 2)
- CACNG3 (calcium voltage-gated channel auxiliary subunit gamma 3)
- CACNG4 (calcium voltage-gated channel auxiliary subunit gamma 4)
- CACNG5 (calcium voltage-gated channel auxiliary subunit gamma 5)
- CACNG7 (calcium voltage-gated channel auxiliary subunit gamma 7)
- CACNG8 (calcium voltage-gated channel auxiliary subunit gamma 8)
- CNIH2 (cornichon family AMPA receptor auxiliary protein 2)
- CNIH3 (cornichon family AMPA receptor auxiliary protein 3)
- MAPK8IP2 (mitogen-activated protein kinase 8 interacting protein 2)
- MINK1 (misshapen like kinase 1)
- NLGN1 (neuroligin 1)
- NLGN2 (neuroligin 2)
- PRRT1 (proline rich transmembrane protein 1)
- SHANK1 (SH3 and multiple ankyrin repeat domains 1)
- SHISA7 (shisa family member 7)

Link: http://amigo.geneontology.org/amigo/term/GO:2000311
